Gene set: PPARGC1A Repression in Huntington Disease
Species: Homo sapiens
Database: Enrichr library Elsevier Pathway Collection
Set type: genes taking part in a curated pathway
Resource: http://www.transgene.ru/disease-pathways/

Genes (19):
TFAM, HTT, NFE2L2, CYCS, MOBP, MBP, PPARG, HMGCR, PPARD, TFB1M, TFB2M, GPX1, NRF1, HMGCS1, PPARGC1A, SOD2, ESRRA, SOD1, PPARA
